Organism: Bos taurus
Source: Gene Ontology annotations
Aspect: biological process
Evidence codes: IEA electronic annotation

Genes annotated directly (1):
- TWSG1 (twisted gastrulation BMP signaling modulator 1): involved in, IEA

Further genes annotated to more specific terms (17):
ANXA1, ARG2, ASCL2, BCL6, CD274, CD69, FOXP3, JAK3, LGALS9, LOXL3, RC3H1, RC3H2, SMAD7, SOCS5, TBX21, VSIR, ZC3H12A

GO term: negative regulation of CD4-positive, alpha-beta T cell activation
Any process that stops, prevents or reduces the frequency, rate or extent of CD4-positive, alpha-beta T cell activation.
Identifier: GO:2000515
Parent terms: is a negative regulation of alpha-beta T cell activation; is a regulation of CD4-positive, alpha-beta T cell activation
Regulates: negatively regulates CD4-positive, alpha-beta T cell activation
Child terms with annotated genes: negative regulation of CD4-positive, alpha-beta T cell differentiation (13); negative regulation of CD4-positive, alpha-beta T cell proliferation (5)
